decreased 5'-3' DNA helicase activity
Schizosaccharomyces pombe, PomBase single-locus phenotype annotations

A molecular function phenotype in which the observed rate of 5'-3' DNA helicase activity is decreased.

Identifier: FYPO:0003819
Synonyms: reduced 5'-3' DNA helicase activity
Parent terms: is a decreased catalytic activity; is a abnormal 5'-3' DNA helicase activity

Genes whose perturbation gives this phenotype (1):
- pfh1 (DNA repair and recombination protein): pfh1-R20 (nucleotide_mutation, Not assayed or wild type, Enzyme assay data) PMID:15302919
